GO term: positive regulation of AIM2 inflammasome complex assembly
Species: Mus musculus
Database: Gene Ontology annotations
Description: Any process that activates or increases the frequency, rate or extent of AIM2 inflammasome complex assembly.
Identifier: GO:0140973
Parent terms: is a positive regulation of protein-containing complex assembly; is a regulation of AIM2 inflammasome complex assembly; part of positive regulation of inflammasome-mediated signaling pathway
Regulates: positively regulates AIM2 inflammasome complex assembly
Aspect: biological process
Evidence codes: IDA direct assay

Genes annotated directly (2):
- Gbp5 (guanylate binding protein 5): involved in, IDA PMID:25774715; IDA PMID:25774716
- Gbp2 (guanylate binding protein 2): involved in, IDA PMID:25774715; IDA PMID:25774716
